Organism: Mus musculus
Source: miEAA, miRWalk GO mature

microRNAs (10):
mmu-let-7b-5p, mmu-miR-124-3p, mmu-miR-136-5p, mmu-miR-15a-5p, mmu-miR-181a-5p, mmu-miR-200a-3p, mmu-miR-206-3p, mmu-miR-362-5p, mmu-miR-541-5p, mmu-miR-758-3p

microRNA set: GO0030517 negative regulation of axon extension
